Set: corpus striatum
Species: Homo sapiens
Database: Harmonizome dataset TISSUES Curated Tissue Protein Expression Evidence Scores
Description: Either of a pair of masses of nervous tissue within the brain that contain two large nuclei of gray matter separated by sheets of white matter. (BRENDA Tissue and Enzyme Source Ontology, BTO_0001311)
Set type: tissue
Association: protein-tissue associations by integrating evidence from manual literature curation
Measurement: association by literature curation

Genes (120):
RGS14, HOXD1, H3C8, PSMC6, H3C4, TOB1, CYB561, H3C7, ARHGEF33, ALDH7A1, PCCB, H3C2, H3C12, KCNIP3, EHHADH, NFIC, SQSTM1, PTGES3, RALB, MRPL10, HARS1, THEMIS, APBB1, SIRPB1, SRSF2,
CACNG4, CFAP52, H3C3, EPOR, MRFAP1, DRD2, HTR6, PPFIA2, SLC4A8, RERG, SLC22A1, REM1, DEAF1, C1orf35, TMEM165, NME9, C1QTNF5, IMP4, PEX10, SCG2, CHN2, OPRD1, ACSF2, LAMP5, AP1S1,
SEC22B, TMEM128, H3C1, GRID1, RLBP1, CCDC77, SMOC1, MAPK10, USP39, S1PR3, HOXA10, PNPLA5, ECEL1, METTL24, SLC25A12, HMBOX1, PNKD, SLC14A1, MCAT, KCTD1, NR2E1, FOXRED1, SCP2, RUNDC3A, MFRP,
NYAP1, HTT, FDXR, CYP46A1, AIDA, UBE2G1, TSPAN14, ENO2, CYP2G1P, TSNAX, AIFM3, EVI2A, BTN2A2, RAP2C, CWF19L1, ZNF133, CHP2, NDEL1, HEBP1, H3C6, SLC6A12, GLTP, H3C10, ARL8A, FARS2,
STMN4, RAB4A, PRPF40B, CLEC18A, DNALI1, SPOCK3, COPZ1, JAKMIP1, HS3ST5, YWHAE, S100A1, TUBA8, GDPD2, FOXP2, P2RY13, HAP1, GNA14, PRCC, PTGS1, H3C11
